phagosome maturation
Gallus gallus, Gene Ontology annotations

A process that is carried out at the cellular level which results in the arrangement of constituent parts of a phagosome within a cell. Phagosome maturation begins with endocytosis and formation of the early phagosome and ends with the formation of the hybrid organelle, the phagolysosome.

Identifier: GO:0090382
Parent terms: is a organelle organization
Child terms with annotated genes: phagolysosome assembly (11); phagosome acidification (5)
Aspect: biological process
Evidence codes: IEA electronic annotation

Genes annotated directly: involved in, IEA (9):
PIKFYVE, MCOLN1, SLC9A9, RAB31, RAB14, MREG, RAB43, RAB34, RAB32

Further genes annotated to more specific terms (9):
- RAB39A (RAB39A, member RAS oncogene family)
- RAB7B (RAB7B, member RAS oncogene family)
- RAB42 (RAB42, member RAS oncogene family)
- SRPX (sushi repeat containing protein X)
- TMEM175 (transmembrane protein 175)
- SLC4A7 (solute carrier family 4 member 7)
- RAB20 (RAB20, member RAS oncogene family)
- RAB38 (RAB38, member RAS oncogene family)
- RAB7A (RAB7A, member RAS oncogene family)
